GO term: positive regulation of mesodermal cell differentiation
Species: Gallus gallus
Database: Gene Ontology annotations
Description: Any process that activates or increases the frequency, rate or extent of mesodermal cell differentiation.
Identifier: GO:1905772
Synonyms: positive regulation of mesoderm cell differentiation; up regulation of mesoderm cell differentiation; up regulation of mesodermal cell differentiation; up-regulation of mesoderm cell differentiation; up-regulation of mesodermal cell differentiation; upregulation of mesoderm cell differentiation
Parent terms: is a positive regulation of cell differentiation; is a regulation of mesodermal cell differentiation
Regulates: positively regulates mesodermal cell differentiation
Aspect: biological process
Evidence codes: IEA electronic annotation

Genes annotated directly (1):
- GJA1 (gap junction protein alpha 1): involved in, IEA
